Kinase: NLK (nemo like kinase)
Species: Homo sapiens
Database: KEA3, PTMsigDB library
Content: substrates from PTMsigDB

Substrates (6):
- FOXO1 (forkhead box O1)
- LEF1 (lymphoid enhancer binding factor 1)
- RPTOR (regulatory associated protein of MTOR complex 1)
- SMAD4 (SMAD family member 4)
- TCF7L2 (transcription factor 7 like 2)
- YAP1 (Yes1 associated transcriptional regulator)
